MP:0008536 enlarged third ventricle
Mus musculus, Enrichr library MGI Mammalian Phenotype 2017

Set type: genes associated with a phenotype

Genes (16):
Npas3, Bbs7, Htt, Slc17a6, Arx, Vangl2, Sox2, Map1b, Bbs1, Bbs4, Bbs2, Atp1b2, Wdfy3, Mkks, Arnt2, Hsf2
